POLR2MP1 (Homo sapiens): relations recorded in curated interaction databases

POLR2MP1 interacts with CBL (BioGRID) [PMID 36470425]; POT1 (BioGRID) [PMID 20811636].